Hypoxia-Ischemia, Brain
Homo sapiens, Harmonizome dataset CTD Gene-Disease Associations

Link: http://ctdbase.org/detail.go?type=disease&acc=MESH:D020925
Set type: disease
Association: gene-disease associations by manual literature curation
Measurement: association by literature curation

Genes (35):
GFAP, GDNF, CTNNB1, CASP3, NOS1, IL1B, MAPK1, HOMER1, AANAT, TH, SYP, RGS4, CCND1, FBXO32, BDNF, IFNG, PDYN, TP53, CDKN1A, CCL2, CDKN1B, CASP4, CYCS, CAT, HTR1A,
HTR2A, OPRM1, NFKB1, PTGS2, BCL2L1, TRIM63, GNB2, MAPK3, MMP9, NGF
